Regulator: HMGN1 (high mobility group nucleosome binding domain 1)
Organism: Homo sapiens
Source: RegNetwork

Targets (13):
- EP300 (EP300 lysine acetyltransferase)
- RPS6KA3 (ribosomal protein S6 kinase A3)
- PRKACA (protein kinase cAMP-activated catalytic subunit alpha)
- TFF1 (trefoil factor 1)
- RPS6KA4 (ribosomal protein S6 kinase A4)
- FOS (Fos proto-oncogene, AP-1 transcription factor subunit)
- RPS6KA5 (ribosomal protein S6 kinase A5)
- IRF2 (interferon regulatory factor 2)
- PCNA (proliferating cell nuclear antigen)
- YWHAZ (tyrosine 3-monooxygenase/tryptophan 5-monooxygenase activation protein zeta)
- PRKCA (protein kinase C alpha)
- HMGN2 (high mobility group nucleosomal binding domain 2)
- HMGN1 (high mobility group nucleosome binding domain 1)
